Organism: Homo sapiens
Source: Harmonizome dataset Pathway Commons Protein-Protein Interactions
Set type: interacting protein
Association: protein-protein associations from low-throughput or high-throughput protein-protein interaction data
Measurement: association by data aggregation

Genes (2):
- PAXIP1 (PAX interacting protein 1)
- NRF1 (nuclear respiratory factor 1)

Gene list: TM2D3
TM2 domain containing 3. The protein encoded by this gene contains a structural module related to that of the seven transmembrane domain G protein-coupled receptor superfamily. This protein has sequence and structural similarities to the beta-amyloid binding protein (BBP), but, unlike BBP, it does not regulate a response to beta-amyloid peptide. This protein may have regulatory roles in cell death or proliferation signal cascades. Several alternatively spliced transcript variants of this gene are described but the full length nature of some variants has not been determined. Multiple polyadenylation sites have been found in this gene. [provided by RefSeq, Jul 2008] (NCBI Entrez Gene Database, 80213)
Link: http://www.ncbi.nlm.nih.gov/gene/80213
